GO term: regulation of mast cell degranulation
Species: Mus musculus
Database: Gene Ontology annotations
Description: Any process that modulates the frequency, rate, or extent of mast cell degranulation.
Identifier: GO:0043304
Synonyms: regulation of mast cell granule exocytosis
Parent terms: is a regulation of myeloid leukocyte mediated immunity; is a regulation of leukocyte degranulation
Regulates: regulates mast cell degranulation
Child terms with annotated genes: negative regulation of mast cell degranulation (6); positive regulation of mast cell degranulation (25)
Aspect: biological process
Evidence codes: IBA biological aspect of ancestor; IEA electronic annotation; IMP mutant phenotype; ISO sequence orthology; ISS sequence or structural similarity

Genes annotated directly (7):
- Ferry3 (FERRY endosomal RAB5 effector complex subunit 3): involved in, ISS; IBA; ISO
- Fes (Fes proto-oncogene, tyrosine kinase): involved in, ISS; IEA; ISO
- Lyn (Lyn proto-oncogene, Src family tyrosine kinase): involved in, IMP PMID:16272347
- Pdpk1 (3-phosphoinositide dependent protein kinase 1): involved in, IMP PMID:21063107
- Rac2 (Rac family small GTPase 2): involved in, IMP PMID:10843388
- Stxbp2 (syntaxin binding protein 2): involved in, ISO
- Unc13d (unc-13 homolog D): involved in, IEA; ISO

Further genes annotated to more specific terms (30):
Adora2b, Adora3, Cd300a, Cd84, Crhr1, Fcer1a, Fcer1g, Fgr, Foxf1, Gab2, Gata1, Gata2, Hmox1, Ighe, Ighm, Il13, Il13ra2, Il4, Il4ra, Ms4a2, Pla2g3, Pld2, Rabgef1, Snx4, Sphk2,
Stxbp1, Syk, Tac1, Vamp7, Vamp8
